AMYOTROPHIC LATERAL SCLEROSIS
Homo sapiens, Enrichr library GWAS Catalog 2025

Set type: genes mapped to variants associated with a trait
Resource: https://www.ebi.ac.uk/gwas

Genes (51):
- ACSL5 (acyl-CoA synthetase long chain family member 5)
- ATXN1 (ataxin 1)
- ATXN3 (ataxin 3)
- B4GALT6 (beta-1,4-galactosyltransferase 6)
- CABIN1 (calcineurin binding protein 1)
- CAMK1G (calcium/calmodulin dependent protein kinase IG)
- CENPV (centromere protein V)
- CFAP410 (cilia and flagella associated protein 410)
- CNTN4 (contactin 4)
- CPNE4 (copine 4)
- CSNK1G3 (casein kinase 1 gamma 3)
- DISC1 (DISC1 scaffold protein)
- DPP6 (dipeptidyl peptidase like 6)
- EFEMP1 (EGF-like fibulin extracellular matrix protein 1)
- GGT5 (gamma-glutamyltransferase 5)
- IFNK (interferon kappa)
- ITPR2 (inositol 1,4,5-trisphosphate receptor type 2)
- KALRN (kalirin RhoGEF kinase)
- KIAA0513 (KIAA0513)
- KIF5A (kinesin family member 5A)
- KIFAP3 (kinesin associated protein 3)
- LAMA3 (laminin subunit alpha 3)
- LIPC (lipase C, hepatic type)
- MOB3B (MOB kinase activator 3B)
- MOBP (myelin associated oligodendrocyte basic protein)
- NME9 (NME/NM23 family member 9)
- NSMCE2 (NSE2 SUMO ligase component of SMC5/6 complex)
- NT5C1A (5'-nucleotidase, cytosolic IA)
- OR52K1 (olfactory receptor family 52 subfamily K member 1)
- PIGL (phosphatidylinositol glycan anchor biosynthesis class L)
- PMP22 (peripheral myelin protein 22)
- RBMS1 (RNA binding motif single stranded interacting protein 1)
- SARM1 (sterile alpha and TIR motif containing 1)
- SCFD1 (sec1 family domain containing 1)
- SCN7A (sodium voltage-gated channel alpha subunit 7)
- SELL (selectin L)
- SEMA6A (semaphorin 6A)
- SLC39A11 (solute carrier family 39 member 11)
- SOD1 (superoxide dismutase 1)
- SQLE (squalene epoxidase)
- STK36 (serine/threonine kinase 36)
- SUSD1 (sushi domain containing 1)
- SUSD2 (sushi domain containing 2)
- TBK1 (TANK binding kinase 1)
- TNIP1 (TNFAIP3 interacting protein 1)
- TTLL4 (tubulin tyrosine ligase like 4)
- UNC13A (unc-13 homolog A)
- WASHC5 (WASH complex subunit 5)
- ZFP64 (ZFP64 zinc finger protein)
- ZNF142 (zinc finger protein 142)
- ZNF746 (zinc finger protein 746)
